regulation of autophagy (GO:0010506)
Caenorhabditis elegans, WormEnrichr library GO Biological Process AutoRIF Predicted zscore

Set type: genes predicted for the term from their co-expression with genes already linked to it

Genes (200):
epg-7, tol-1, meg-2, inx-3, rbr-2, dpff-1, mafr-1, K10C3.4, T23F11.4, W05H9.2, htz-1, pqe-1, hel-1, bed-1, daf-1, F48A11.4, M01E5.3, ing-3, swan-2, chdp-1, orc-4, sorf-1, cdl-1, Y50D4C.6, K09E3.7,
magi-1, ceh-58, F52D10.2, tbp-1, Y57G11C.33, nfyb-1, mbk-2, tam-1, cam-1, tbx-36, pbrm-1, egl-27, cbp-1, jhdm-1, bet-2, ztf-8, F26A1.1, F31A3.5, brf-1, zyg-11, sor-1, mis-12, pcn-1, pqn-65, nyn-2,
vps-39, meg-3, C50B6.3, peli-1, T26A5.6, mdt-8, ogt-1, F58B3.6, daf-19, sop-2, fsn-1, C02F12.8, swsn-4, swan-1, csb-1, dpy-28, ZK829.9, K04C1.2, baz-2, psf-3, C33A11.2, unc-40, zipt-11, mtm-3, unc-59,
spat-3, lin-54, ced-9, cnt-2, blos-9, sli-1, ekl-4, EEED8.15, dcap-2, nhr-256, nhr-4, bath-9, lsd-1, nhr-71, wnk-1, F54D10.5, csk-1, dmd-9, sup-17, T09B9.1, ZC53.1, pkn-1, F48F7.6, pos-1, ccz-1,
sdc-1, coh-1, panl-3, swsn-7, hst-6, supr-1, zen-4, asd-1, ssup-72, efl-1, hmp-2, C17H11.2, sur-2, F12F6.1, otub-4, cls-3, apr-1, F54D5.5, hrpa-1, F31B9.3, nfya-1, let-526, mcm-7, mei-1, F38B7.3,
cdk-4, mif-3, ergo-1, aph-1, snx-27, picc-1, dscc-1, efn-4, F36D4.5, nhr-20, spn-4, pie-1, trpp-9, mys-1, aap-1, mes-4, C05D9.7, C05C10.5, jmjd-2, mdt-27, ekl-5, gfl-1, ska-1, xpo-1, R07E4.5,
pho-5, atg-13, lat-1, fbxa-153, cdc-25.2, pqn-51, mvb-12, attf-2, lsy-22, R09F10.3, noca-1, K04G7.1, tres-1, T05H4.11, bath-43, smk-1, mig-38, cic-1, cdc-14, tba-1, C49C3.6, unc-84, dpy-21, C09E7.4, mrg-1,
ZK484.3, spg-20, zer-1, vab-1, rnp-1, unc-71, pig-1, usp-46, tag-266, grp-1, mdt-28, ced-4, sam-4, dpy-27, amx-1, gon-4, gsp-2, cfp-1, atg-18, lag-1, fbxc-51, hmg-1.2, inx-7, meg-1, trcs-2
